# miR-455-3p.1

Organism: Homo sapiens
Source: TargetScan Human 7.2
Method: predicted from conserved seed matches in 3' UTRs; 8mer sites are usually the strongest, then 7mer-m8 and 7mer-A1

Predicted targets whose best site is 7mer-a1 (70):
- ACVR2B (activin A receptor type 2B)
- AP001267.2
- APH1A (aph-1A gamma-secretase subunit)
- ARHGAP35 (Rho GTPase activating protein 35)
- ATP2B1 (ATPase plasma membrane Ca2+ transporting 1)
- BAAT (bile acid-CoA:amino acid N-acyltransferase)
- BCL2L2 (BCL2 like 2)
- C8orf44-SGK3 (C8orf44-SGK3 readthrough)
- CDC42SE1 (CDC42 small effector 1)
- CDK17 (cyclin dependent kinase 17)
- CELSR3 (cadherin EGF LAG seven-pass G-type receptor 3)
- CHST11 (carbohydrate sulfotransferase 11)
- CNBP (CCHC-type zinc finger nucleic acid binding protein)
- DLD (dihydrolipoamide dehydrogenase)
- DLG3 (discs large MAGUK scaffold protein 3)
- DNAJB1 (DnaJ heat shock protein family (Hsp40) member B1)
- EPM2AIP1 (EPM2A interacting protein 1)
- ETV6 (ETS variant transcription factor 6)
- FBXL20 (F-box and leucine rich repeat protein 20)
- GALNT7 (polypeptide N-acetylgalactosaminyltransferase 7)
- GRB10 (growth factor receptor bound protein 10)
- HAGH (hydroxyacylglutathione hydrolase)
- HTRA3 (HtrA serine peptidase 3)
- ITGB1 (integrin subunit beta 1)
- KCNJ13 (potassium inwardly rectifying channel subfamily J member 13)
- KIF5A (kinesin family member 5A)
- KMT2A (lysine methyltransferase 2A)
- KRTAP17-1 (keratin associated protein 17-1)
- LCOR (ligand dependent nuclear receptor corepressor)
- LHX8 (LIM homeobox 8)
- MAF (MAF bZIP transcription factor)
- METTL15 (methyltransferase 15, mitochondrial 12S rRNA N4-cytidine)
- MFSD2A (MFSD2 lysolipid transporter A, lysophospholipid)
- MGA (MAX dimerization protein MGA)
- NPAS1 (neuronal PAS domain protein 1)
- NPEPPS (aminopeptidase puromycin sensitive)
- PDE3B (phosphodiesterase 3B)
- PLEKHA3 (pleckstrin homology domain containing A3)
- PRSS8 (serine protease 8)
- PWWP2A (PWWP domain containing 2A)
- RAB35 (RAB35, member RAS oncogene family)
- RBPJ (recombination signal binding protein for immunoglobulin kappa J region)
- RER1 (retention in endoplasmic reticulum sorting receptor 1)
- RIMS3 (regulating synaptic membrane exocytosis 3)
- SAMD5 (sterile alpha motif domain containing 5)
- SCN2B (sodium voltage-gated channel beta subunit 2)
- SEC62 (SEC62 preprotein translocation factor)
- SELENOW (selenoprotein W)
- SERTAD1 (SERTA domain containing 1)
- SGK3 (serum/glucocorticoid regulated kinase family member 3)
- SORD (sorbitol dehydrogenase)
- SOX12 (SRY-box transcription factor 12)
- SPRED3 (sprouty related EVH1 domain containing 3)
- STOX2 (storkhead box 2)
- TCF25 (TCF25 ribosome quality control complex subunit)
- TFAP2A (transcription factor AP-2 alpha)
- TMEM64 (transmembrane protein 64)
- TOB1 (transducer of ERBB2, 1)
- TPT1 (tumor protein, translationally-controlled 1)
- TRAF4 (TNF receptor associated factor 4)
- TYRO3 (TYRO3 protein tyrosine kinase)
- UQCC6 (ubiquinol-cytochrome c reductase complex assembly factor 6)
- WWC2 (WW and C2 domain containing 2)
- WWTR1 (WW domain containing transcription regulator 1)
- XIAP (X-linked inhibitor of apoptosis)
- YPEL3 (yippee like 3)
- ZC3H10 (zinc finger CCCH-type containing 10)
- ZFHX4 (zinc finger homeobox 4)
- ZNF24 (zinc finger protein 24)
- ZNF462 (zinc finger protein 462)

Predicted targets whose best site is 7mer-m8 (205):
AAK1, ABCF3, ABL1, ACACB, ADGRL2, AGO1, AHSA2P, ANGEL2, ANP32B, ARFGAP2, ARHGAP19-SLIT1, ARHGAP32, ARIH1, ARMC8, ARPC2, ARX, ATP8A2, AUTS2, AZIN1, B3GAT1, BMPR1A, BMPR2, BRPF1, BRWD1, BTG2,
C1RL, C4orf54, C6orf132, C8orf88, CACNA2D2, CACUL1, CAD, CAMK2N1, CBLN2, CCDC85C, CD93, CDC37L1, CDON, CERS4, CHEK2, CHRDL1, CLTC, CPNE4, CREB3L3, CREBZF, CSRNP1, CTDSPL2, CUL3, CYB561D1, DGKH,
DIP2A, DMWD, DNMT3A, DYNLL1, DYNLL2, DYRK2, EARS2, EIF4E, ETV1, FAM168B, FAM53C, FBXL15, FBXO45, FGF7, FLNB, FNDC5, FOSB, FRYL, GABBR2, GAL3ST4, GJD2, GPD2, GRIK2, GRIK3, GRSF1,
H2AZ1, HAPSTR1, HAS2, HDAC2, HDIP1, HERPUD1, HEYL, HIF1AN, HOXB5, HSPBAP1, ID2, IL1RAPL1, IL7R, INTS13, INTS3, IPMK, IQGAP1, JOSD1, JPT1, KALRN, KCND1, KCNJ4, KCNMB3, KLK12, KLKB1,
KMT2C, KPNA1, KPNA3, LENG8, LPAR2, LRRC75A, LTBP4, LYPD3, LYSMD4, MAP3K1, MEPCE, METTL8, MFAP2, MIF4GD, MINDY1, MOSPD1, MPP2, MSANTD3-TMEFF1, MSH6, MUC19, MYPN, NAA30, NECAB3, NEK8, NR2F2,
NRXN1, NUP153, OSBPL8, OTP, OTUD7B, PAQR8, PCBP2, PIK3R1, PLAGL2, PLEKHG3, PPP1R10, PPP1R9B, PPP2CB, PPP2R2A, PPP2R5E, PRR19, PSME3, PTPRR, RAB30, RBPMS2, RCC2, RGP1, RNF121, RNF152, RNF185,
RNF24, RPS6KA4, RSPH3, RUNX1, RUNX1T1, RUSC1, S100PBP, SALL1, SCRT2, SEMA6A, SEPTIN6, SFPQ, SFXN5, SGSM2, SLC1A3, SLC25A29, SLC35F1, SLC39A14, SLITRK5, SMAD2, SMTN, SNX2, SNX30, SOCS7, SPATA2,
SPRTN, SPRY1, SPRY3, SUGP1, TCF7L1, TLE4, TLN2, TMEFF1, TOR1B, TP73, TRERF1, TRIM27, TRIM3, TSR1, TTK, UBFD1, UCKL1, USP47, VEGFC, VGLL4, VSNL1, VWA5B1, WBP2, WDR91, WIPF2,
YWHAG, ZBTB20, ZEB1, ZFP36L1, ZNF804B

Predicted targets whose best site is 8mer (125):
- AC106873.1
- ACAN (aggrecan)
- ACTR10 (actin related protein 10)
- ADORA2A (adenosine A2a receptor)
- AGO4 (argonaute RISC component 4)
- ANAPC7 (anaphase promoting complex subunit 7)
- ATXN7L3 (ataxin 7 like 3)
- BCL2L12 (BCL2 like 12)
- BMP2 (bone morphogenetic protein 2)
- BNC2 (basonuclin zinc finger protein 2)
- BUD13 (BUD13 spliceosome associated protein)
- C3orf38 (chromosome 3 open reading frame 38)
- CALR (calreticulin)
- CCNH (cyclin H)
- CD80 (CD80 molecule)
- CDK19 (cyclin dependent kinase 19)
- CLDN4 (claudin 4)
- CLVS2 (clavesin 2)
- CNOT6 (CCR4-NOT transcription complex subunit 6)
- COLEC12 (collectin subfamily member 12)
- COPS7B (COP9 signalosome subunit 7B)
- CSDE1 (cold shock domain containing E1)
- CSNK1A1 (casein kinase 1 alpha 1)
- DCUN1D1 (defective in cullin neddylation 1 domain containing 1)
- DENND5A (DENN domain containing 5A)
- DLG4 (discs large MAGUK scaffold protein 4)
- DPP8 (dipeptidyl peptidase 8)
- DRP2 (dystrophin related protein 2)
- EEF2K (eukaryotic elongation factor 2 kinase)
- EI24 (EI24 autophagy associated transmembrane protein)
- EID1 (EP300 interacting inhibitor of differentiation 1)
- ELF3 (E74 like ETS transcription factor 3)
- EMSY (EMSY transcriptional repressor, BRCA2 interacting)
- ESCO1 (establishment of sister chromatid cohesion N-acetyltransferase 1)
- FABP4 (fatty acid binding protein 4)
- FBXL19 (F-box and leucine rich repeat protein 19)
- FBXO42 (F-box protein 42)
- FMNL2 (formin like 2)
- FZD10 (frizzled class receptor 10)
- GABARAPL2 (GABA type A receptor associated protein like 2)
- GATAD2A (GATA zinc finger domain containing 2A)
- GNL1 (G protein nucleolar 1)
- GNPNAT1 (glucosamine-phosphate N-acetyltransferase 1)
- GTPBP1 (GTP binding protein 1)
- H2AX (H2A.X variant histone)
- HDX (highly divergent homeobox)
- HM13 (histocompatibility minor 13)
- HOXC4 (homeobox C4)
- HSF1 (heat shock transcription factor 1)
- JTB (jumping translocation breakpoint)
- KLHL24 (kelch like family member 24)
- LHX2 (LIM homeobox 2)
- MBOAT1 (membrane bound glycerophospholipid O-acyltransferase 1)
- MDN1 (midasin AAA ATPase 1)
- MTF1 (metal regulatory transcription factor 1)
- MTMR6 (myotubularin related protein 6)
- MYO6 (myosin VI)
- NDC1 (NDC1 transmembrane nucleoporin)
- NFIB (nuclear factor I B)
- NFKBID (NFKB inhibitor delta)
- NIPBL (NIPBL cohesin loading factor)
- NLN (neurolysin)
- NR2F1 (nuclear receptor subfamily 2 group F member 1)
- NTNG1 (netrin G1)
- NUP50 (nucleoporin 50)
- OTUD7A (OTU deubiquitinase 7A)
- PAK2 (p21 (RAC1) activated kinase 2)
- PAX6 (paired box 6)
- PGAP3 (post-GPI attachment to proteins phospholipase 3)
- PHC2 (polyhomeotic homolog 2)
- PHF6 (PHD finger protein 6)
- PIP4K2C (phosphatidylinositol-5-phosphate 4-kinase type 2 gamma)
- PNCK (pregnancy up-regulated nonubiquitous CaM kinase)
- PNPLA6 (patatin like domain 6, lysophospholipase)
- POU3F3 (POU class 3 homeobox 3)
- PPFIA3 (PPFI scaffold protein A3)
- PPP1R27 (protein phosphatase 1 regulatory subunit 27)
- PRELID2 (PRELI domain containing 2)
- PRKAB2 (protein kinase AMP-activated non-catalytic subunit beta 2)
- PTK2B (protein tyrosine kinase 2 beta)
- PTPN9 (protein tyrosine phosphatase non-receptor type 9)
- PUM2 (pumilio RNA binding family member 2)
- RARB (retinoic acid receptor beta)
- RERE (arginine-glutamic acid dipeptide repeats)
- RICTOR (RPTOR independent companion of MTOR complex 2)
- ROBO1 (roundabout guidance receptor 1)
- RTCB (RNA 2',3'-cyclic phosphate and 5'-OH ligase)
- RTN4 (reticulon 4)
- RXRB (retinoid X receptor beta)
- SAR1A (secretion associated Ras related GTPase 1A)
- SCYL1 (SCY1 like pseudokinase 1)
- SHISA9 (shisa family member 9)
- SLC1A2 (solute carrier family 1 member 2)
- SLC25A3 (solute carrier family 25 member 3)
- SMG1 (SMG1 nonsense mediated mRNA decay associated PI3K related kinase)
- SORBS3 (sorbin and SH3 domain containing 3)
- SOX6 (SRY-box transcription factor 6)
- SSR1 (signal sequence receptor subunit 1)
- STK17B (serine/threonine kinase 17b)
- STK40 (serine/threonine kinase 40)
- STRADB (STE20 related adaptor beta)
- SUV39H1 (SUV39H1 histone lysine methyltransferase)
- SYT13 (synaptotagmin 13)
- SYT14 (synaptotagmin 14)
- TAFAZZIN (tafazzin, phospholipid-lysophospholipid transacylase)
- TARDBP (TAR DNA binding protein)
- TENM4 (teneurin transmembrane protein 4)
- TERT (telomerase reverse transcriptase)
- TIGIT (T cell immunoreceptor with Ig and ITIM domains)
- TMED7 (transmembrane p24 trafficking protein 7)
- TRAPPC8 (trafficking protein particle complex subunit 8)
- TRIM46 (tripartite motif containing 46)
- TSPAN18 (tetraspanin 18)
- TXLNG (taxilin gamma)
- UBD (ubiquitin like modifier D)
- UBE2K (ubiquitin conjugating enzyme E2 K)
- UBE2Q2 (ubiquitin conjugating enzyme E2 Q2)
- VAMP2 (vesicle associated membrane protein 2)
- VEZT (vezatin, adherens junctions transmembrane protein)
- WDR26 (WD repeat domain 26)
- XPO1 (exportin 1)
- ZBTB18 (zinc finger and BTB domain containing 18)
- ZDHHC18 (zDHHC palmitoyltransferase 18)
- ZFP69B (ZFP69 zinc finger protein B)
- ZSWIM6 (zinc finger SWIM-type containing 6)
